Gene group: Mitochondrial intermembrane space bridging complex subunits (MIB)
Species: Drosophila melanogaster
Database: FlyBase gene groups
Identifier: FBgg0001946
Child terms with annotated genes: Mitochondrial contact site and cristae organizing system subunits (MICOS) (7); Sorting and assembly machinery complex subunits (SAM) (4)

Mitochondrial contact site and cristae organizing system subunits (MICOS) (7):
CG12479, CG13564, CG41128, Chchd3, Mic26-27, Mitofilin, QIL1

Sorting and assembly machinery complex subunits (SAM) (4):
CG5662, CG7639, CG8004, CG9393
